# drug psychosis

Organism: Homo sapiens
Source: Harmonizome dataset DISEASES Text-mining Gene-Disease Association Evidence Scores
Set type: disease
Association: gene-disease associations from automated text-mining of biomedical literature
Measurement: association by text-mining

Genes (12):
- HTR1A (5-hydroxytryptamine receptor 1A)
- EPHA5 (EPH receptor A5)
- LHB (luteinizing hormone subunit beta)
- CNR1 (cannabinoid receptor 1)
- DRD2 (dopamine receptor D2)
- FAAH (fatty acid amide hydrolase)
- NDUFS4 (NADH:ubiquinone oxidoreductase subunit S4)
- ADAMTS2 (ADAM metallopeptidase with thrombospondin type 1 motif 2)
- IDH2 (isocitrate dehydrogenase (NADP(+)) 2)
- BCHE (butyrylcholinesterase)
- IDH1 (isocitrate dehydrogenase (NADP(+)) 1)
- FOS (Fos proto-oncogene, AP-1 transcription factor subunit)
